Organism: Macaca mulatta
Source: Gene Ontology annotations
Aspect: biological process
Evidence codes: IEA electronic annotation

Genes annotated directly (1):
- WEE2 (WEE2 oocyte meiosis inhibiting kinase): involved in, IEA

GO term: negative regulation of oocyte maturation
Any process that stops, prevents or reduces the frequency, rate or extent of oocyte maturation.
Identifier: GO:1900194
Synonyms: down regulation of oocyte maturation; down-regulation of oocyte maturation; downregulation of oocyte maturation
Parent terms: is a regulation of oocyte maturation; is a negative regulation of cell maturation; is a negative regulation of reproductive process
Regulates: negatively regulates oocyte maturation
